microRNA set: NDP
Species: Homo sapiens
Database: miEAA, NPInter mature

microRNAs (2):
hsa-miR-449b-3p, hsa-miR-503-5p
